Elevated diastolic blood pressure
Homo sapiens, Human Phenotype Ontology gene annotations

Abnormal increase in diastolic blood pressure.

Identifier: HP:0005117
Synonyms: Elevated diastolic BP
Parent terms: is a Increased blood pressure

Genes with this phenotype in their diseases (12):
- ADD1 (adducin 1): essential hypertension, genetic (OMIM:145500)
- KCNMB1 (potassium calcium-activated channel subfamily M regulatory beta subunit 1): Diastolic Hypertension, Resistance to (OMIM:608622)
- STOX1 (storkhead box 1): Preeclampsia (ORPHA:275555, very frequent)
- GNB3 (G protein subunit beta 3): essential hypertension, genetic (OMIM:145500)
- ECE1 (endothelin converting enzyme 1): essential hypertension, genetic (OMIM:145500)
- FLT1 (fms related receptor tyrosine kinase 1): Preeclampsia (ORPHA:275555, very frequent)
- AGTR1 (angiotensin II receptor type 1): essential hypertension, genetic (OMIM:145500)
- RGS5 (regulator of G protein signaling 5): essential hypertension, genetic (OMIM:145500)
- CORIN (corin, serine peptidase): Preeclampsia (ORPHA:275555, very frequent)
- PTGIS (prostaglandin I2 synthase): essential hypertension, genetic (OMIM:145500)
- ATP1B1 (ATPase Na+/K+ transporting subunit beta 1): essential hypertension, genetic (OMIM:145500)
- CYP3A5 (cytochrome P450 family 3 subfamily A member 5): essential hypertension, genetic (OMIM:145500)
